GLE1
Homo sapiens, Harmonizome dataset Pathway Commons Protein-Protein Interactions

GLE1 RNA export mediator. This gene encodes a predicted 75-kDa polypeptide with high sequence and structure homology to yeast Gle1p, which is nuclear protein with a leucine-rich nuclear export sequence essential for poly(A)+RNA export. Inhibition of human GLE1L by microinjection of antibodies against GLE1L in HeLa cells resulted in inhibition of poly(A)+RNA export. Immunoflourescence studies show that GLE1L is localized at the nuclear pore complexes. This localization suggests that GLE1L may act at a terminal step in the export of mature RNA messages to the cytoplasm. Two alternatively spliced transcript variants encoding different isoforms have been found for this gene. [provided by RefSeq, Jul 2008] (NCBI Entrez Gene Database, 2733)

Link: http://www.ncbi.nlm.nih.gov/gene/2733
Set type: interacting protein
Association: protein-protein associations from low-throughput or high-throughput protein-protein interaction data
Measurement: association by data aggregation

Genes (10):
- EIF3F (eukaryotic translation initiation factor 3 subunit F)
- ELAVL1 (ELAV like RNA binding protein 1)
- KRT10 (keratin 10)
- KTN1 (kinectin 1)
- NRF1 (nuclear respiratory factor 1)
- NUP155 (nucleoporin 155)
- NUP42 (nucleoporin 42)
- RNF2 (ring finger protein 2)
- UBC (ubiquitin C)
- UXT (ubiquitously expressed prefoldin like chaperone)
